# chemical compound accumulation: decreased (adenosine phosphate)

Organism: Saccharomyces cerevisiae S288C
Source: Saccharomyces Genome Database phenotype annotations

Genes whose perturbation gives this phenotype (1):
- SPE1 (ornithine decarboxylase SPE1): null, classical genetics, nitrogen starvation, reduced levels of adenosine-X-phosphate, where X stands for mono-, di-, or triphosphate, in the nitr PMID:39117797

Parent terms: is a chemical compound accumulation: decreased
